HOXB5 (homeobox B5)
Homo sapiens, ChEA3 tissue library, other lower GI

Content: genes co-expressed with the factor in samples of this tissue

Co-expressed genes (300):
ISG20, MT1F, CRIP1, SMIM22, ORMDL2, HOXB7, C11orf52, MT1X, MT1E, TSTD1, UCP2, MT1G, SCGB2A1, SEC11C, MUC1, CRIP2, VAMP8, ANKRD37, MT1M, CITED4, LIMS4, SCGB1D4, MAGIX, ICA1, SVIP,
PRR34, RNASET2, DEFB1, TMC4, CAPS, PLPP2, WFDC2, LARGE2, ZDHHC12, OCIAD2, HOXB6, NAPSB, AP1M2, SCGB2A2, KRTCAP3, DNAJC15, C19orf33, MGST2, STXBP2, DNAJB13, MT1H, RAB25, CDK2AP2, AL928654.7, ODAD4,
SERINC2, ZNF787, JHY, TM7SF2, FXYD3, ATP5F1E, DRC7, NOXA1, DLX5, CLDN3, TPD52L1, MIF, FOXA2, ZNF528, COX17, MT2A, DUSP23, GCAT, RORC, CFAP45, SAMD10, S100A11, RINL, ATP5ME, NHERF2,
HOATZ, PPP1R13L, BASP1P1, SCGB1D2, ATOH8, CIMAP1B, TLCD1, ID1, CIB1, B3GALT4, CYB561, TMEM134, RAD9A, RASSF7, ZMYND8, LARP1B, GPX1, TALDO1, TUBB4B, SYNGR2, SELENOS, KRT19, TMEM265, MIEN1, SYTL1,
NDUFA7, NEIL1, PSENEN, LIMS3, BEX5, BSPRY, DYDC2, DYNLRB2, NUDT14, PIR, ZNF321P, KRT7, CYB5A, H2AJ, RHEX, SLPI, ATP6V0B, CAPG, TMSB10, IFI27, LYPLA2, GTF3C6, PHYHD1, FXYD4, CPTP,
CRACDL, GMPR, TLE6, NQO1, CSTB, SLC30A2, ARSA, S100A1, ATP6V1G1, H2AC19, GALE, SPMIP6, LRRC46, BICDL2, CFAP77, MT1L, SDF2L1, PIERCE1, C2CD4B, TMEM141, PLA2G10, KDF1, SLC25A35, ASRGL1, AKAP14,
CIMIP2A, MAP7, DUOXA1, FAM177A1, CHMP2A, NPDC1, CFAP276, SLC25A10, COA3, SYAP1, AP2A2, GPAA1P2, GMNN, CRB3, PCBD1, SPSB2, CFAP100, HINT1, GIPC1, PLAAT3, DGLUCY, CIMIP1, CLCF1, CNKSR1, CAPSL,
DPY30, MTCO2P22, APOL1, TPPP3, PALM3, OPRD1, MSX1, EDF1, ARHGEF35, BRICD5, INPP5K, FOLR1, TMED3, LRWD1, ARHGAP8, DLX6, ARL4C, ZSWIM4, CFAP144, ASPSCR1, SFN, LTBR, GPT2, DHRS7B, ATP6V1H,
GSTA3, LDHD, ABCG1, CMTM7, TUBA4B, SLC16A3, RIIAD1, PAX2, NFKBIB, FHAD1, MT-ND3, RP3-454G6.2, UQCR10, DNAI2, SLC46A2, DTNB, ATP13A2, NDUFA3, KLK11, UBXN11, MMACHC, DDRGK1, RP11-435I10.4, CST1, SYNE4,
FAAH2, SFTA2, PHKG1, WDR13, LPAR2, CFAP157, WWC1, FAIM, KRT18, CCDC33, ID2, ANKRD66, TEKT1, TSPO, ZMYND10, TSPAN1, IGHMBP2, NMRK1, CDH18, CFAP57, MRPS17, ABHD11, CETN2, PRR7, FKBP2,
CNFN, ACOT4, SLC25A48, DRC12, SPA17, CFAP107, MTRNR2L4, ATP5IF1, HDHD3, GCNA, NDUFV3, CD9, PNPT1, CCDC81, CFAP65, EBP, NMT1, TLR5, RP11-231P20.2, CIMAP3, STYXL1, SYTL3, CFAP53, MRNIP, CST4,
PRRG2, TMCO1, LRTOMT, PCED1B, ALDH3B2, PET100, GJB1, DBNDD1, GPAA1P1, RIPK3, GMPPB, STOML3, UQCRQ, SH3GLB2, E4F1, RIBC2, ANKUB1, EIF4E2, UBL5, EML2, ARSD, CDA, DYNLRB1, EMC3, TEKT4
